Organism: Homo sapiens
Source: Harmonizome dataset GO Molecular Function Annotations 2015
Set type: molecular function

Genes (90):
HSPA8, DNAJA2, GRXCR2, DNAJA4, TUBB4B, DNAJC22, DNAJC4, PFDN1, NAP1L4, CCT8, DNAJB5, AHSP, TCP1, CCT3, SERPINH1, PDRG1, TOR1A, SCG5, PFDN2, CLGN, DNAJB2, GRPEL1, CALR, SCAP, HSP90AA1,
CLPX, HTRA2, ERO1B, CCT5, CDC37L1, TMEM67, HSPA6, SRSF10, CANX, CCT7, TTC1, SPG7, PFDN4, APCS, RP2, SRSF12, DNAJB4, DNAJB13, HSPD1, NDUFAF1, CRYAB, CDC37, NPM1, MKKS, HSP90AB1,
TBCA, SIL1, LMAN1, CCT4, AIPL1, TAPBP, CCT2, PFDN5, PFDN6, CALR3, HSPE1, LRPAP1, HSPA1L, PPIA, AIP, ST13, PPIB, HSPA9, DNAJB1, HSPA5, CCT6A, RUVBL2, DNAJA3, DNAJA1, AFG3L2,
DNAJB8, UGGT1, CLN3, DNAJB6, CHAF1A, DNAJB11, TOMM20, TRAP1, GRPEL2, HSPA2, CCT6B, HSP90B1, MDN1, CHAF1B, PTGES3

Gene set: unfolded protein binding
Interacting selectively and non-covalently with an unfolded protein. (Gene Ontology, GO_0051082)
Link: http://amigo.geneontology.org/amigo/term/GO:0051082
